Gene set: PMC6689091-41467 2019 11510 MOESM9 ESM.xlsx-Sig Down BT549 - NFkB-Ensembl ID
Species: Homo sapiens
Database: Enrichr library Rummagene signatures
Study: PMC6689091
Set type: gene sets mined from supplementary tables of open-access papers
Resource: https://rummagene.com/

Labelled down (440):
ABCC1, ABHD12, ABHD2, ACAD11, ACOT8, ADAM19, ADAMTS12, AFF3, AHR, AIG1, AK5, AKAP13, AKT3, ALG14, ANG, ANK2, ANKRD11, ANTXR1, APBB3, ARCN1, ARF4, ARFGAP1, ARHGAP1, ARHGEF37, ARID1A,
ARL6IP5, ARSB, ARSJ, ATL1, ATOH8, ATP6V1G2, ATXN1, AVL9, B3GALT6, B3GNT5, B4GALT3, BACH2, BAG6, BCL9L, BCR, BICRA, BLCAP, BLTP3A, BMP1, BOK, BRAF, BSDC1, BZW2, CACNA2D1, CACNA2D3,
CANT1, CARM1, CASP2, CAV2, CCDC149, CCDC6, CCNT2, CDH11, CDK14, CDK17, CDR2, CHCHD6, CHID1, CHPT1, CIRBP, CKAP4, CLEC16A, CLVS1, COBLL1, COG6, COL24A1, CPEB2, CPQ, CRTAP, CTC1,
CTHRC1, CTNNBIP1, CTNND1, CUX1, CYB561D2, CYB5R3, DAB2, DAP, DBT, DCAF7, DCBLD2, DDAH1, DENND2B, DESI1, DHCR7, DIP2C, DMTN, DNAJC21, DNM2, DRC9, DSE, DSEL, DUSP5, DYM, DZIP1,
ECE1, EDIL3, EFCAB14, EFNA5, EGR2, EHD4, EIF2AK3, EIF4E3, EML2, ENAH, ERCC1, ERGIC1, ESYT2, EVA1A, EVI5, EXT1, F2RL1, FAM114A1, FASTKD4, FAT4, FBRS, FBXL2, FBXO31, FBXW8, FGFBP3,
FGFR1, FHL2, FIP1L1, FKBP14, FLOT1, FNBP1L, FOXN3, FOXO1, FRMD4A, FTO, FZD6, G6PD, GALNT2, GATAD2A, GHR, GLIPR2, GLIS3, GOLGB1, GPR39, GRB10, GTF2E1, GULP1, GXYLT2, GYPC, HDLBP,
HECW2, HEG1, HGSNAT, HIPK2, HLCS, HMGA2, HMGCS1, HNRNPA0, HPS6, IGF2R, IL13RA1, IL17RD, IL6R, INTS1, IQSEC2, IRS1, ISM1, ISOC2, ITGA4, ITGAV, ITPK1, IVD, JUND, JUP, KBTBD2,
KCNIP3, KCNK2, KCTD11, KDM4B, KDM6B, KHNYN, KIAA1217, KIF13A, KIFBP, KLF13, KLHDC2, KLHL29, KMT2E, KMT5A, KMT5C, KRIT1, KRT80, LARGE1, LARP1B, LEPROTL1, LHX9, LNX1, LOXL4, LPAR1, LRRC8A,
LSS, MAMLD1, MAP1B, MAPK1, MAPK14, MAPKAPK2, MCEE, MDC1, MECR, MED29, MED8, MEF2A, MET, MEX3C, MFAP3, MFGE8, MGRN1, MICALL1, MICU3, MITF, MLF2, MLXIP, MNT, MOB3A, MOCS3,
MOXD1, MPDU1, MSI2, MSN, MSTO1, MTCL2, MYH9, MZF1, NALF1, NARF, NAV2, NCAM2, NCK1, NCOA6, NCOR2, NEK6, NFATC3, NFIC, NIPAL2, NKIRAS2, NLK, NLRP1, NME4, NMNAT2, NOTCH2,
NPLOC4, NRXN3, NSMF, NT5DC3, NUAK1, NUCB2, NUP62, OTUD5, PAG1, PALLD, PAPSS2, PCDHGB7, PCDHGC3, PCLO, PCNX4, PDE4DIP, PDGFC, PDIA5, PDLIM3, PDLIM7, PDP1, PDZRN3, PEAK1, PHACTR2, PHACTR4,
PHF2, PHF21A, PIGN, PJA2, PKIG, PKP4, PLAG1, PLCB1, PLEKHO1, PLK3, PLXNA2, PLXNA4, POMGNT1, PPARA, PPARD, PPFIBP1, PPOX, PRICKLE1, PRUNE2, PSKH1, PTMS, PTPRG, PTRH1, PXK, R3HDM2,
RAB1A, RABAC1, RALA, RCN1, RCOR2, RDH11, RERE, RGMA, RHBDD2, RHNO1, RHOBTB3, RIN3, RING1, RIOX2, RNF185, RPL3, RRAS, S100A11, SATB1, SCAF1, SCFD2, SCMH1, SDF4, SEC24D, SEC61A1,
SEL1L, SELENOS, SEPTIN9, SERPINH1, SERTAD2, SETBP1, SETD5, SF3B2, SH3GL1, SH3PXD2A, SH3PXD2B, SH3RF2, SHARPIN, SHTN1, SIRT5, SIX5, SLAIN2, SLC17A5, SLC2A1, SLC2A12, SLC30A9, SLC31A1, SLC35G1, SLC37A3, SLC38A1,
SLC39A11, SLC41A2, SLC9A8, SLIT3, SMCO4, SND1, SNRPC, SNX15, SNX18, SOCS5, SPRED2, SQLE, SS18L1, SSUH2, ST3GAL3, ST6GALNAC3, STARD8, STC2, STK39, STK40, STOML1, SUMF1, SUSD6, TAB3, TBC1D22B,
TCF7L1, TCTA, TECPR2, TET2, TET3, TGFBR2, THSD4, TIGD5, TM9SF4, TMEM184B, TMEM248, TMEM45A, TMEM63C, TMEM8B, TMEM94, TMTC1, TNFRSF10A, TNFRSF10B, TNFRSF10C, TNFRSF10D, TNFSF12, TNFSF12-TNFSF13, TNIK, TPCN1, TPD52L1,
TPM1, TRIM56, TTC17, TTLL7, TULP3, TXN2, TXNDC5, UBALD2, UBASH3B, UBE2E2, UBE3B, USP22, VAC14, VPS9D1, VSTM2L, VTI1B, WASF2, WASL, WBP11, WIPI1, WIZ, WWTR1, XPNPEP1, YAE1, YAF2,
YIPF2, YIPF3, YIPF4, ZBTB22, ZBTB7B, ZER1, ZFAND3, ZFP64, ZHX2, ZKSCAN1, ZMIZ1, ZNF521, ZNF532, ZNF608, ZNF710
